Organism: Homo sapiens
Source: ChEA3 tissue library, other lower GI
Content: genes co-expressed with the factor in samples of this tissue

Co-expressed genes (300):
HTR2C, SLC39A12, CELA3A, KRT8P10, PRSS3P2, PRSS1, CPA2, PTF1A, CPA1, GRM8, CELA2B, BARHL2, F5, MFRP, PRSS3P3, AMY2B, CCKAR, CELA3B, PNLIPRP1, RPSAP28, AHCYP8, RP11-543E8.2, SLC13A4, TTR, RP5-837J1.1,
NDUFB9P2, CABP2, PRSS3P5, MTHFD2P5, AC099535.4, RP4-803A2.1, PRSS3P4, RPSAP23, AC000077.2, CTRL, RP11-329A14.2, CELA1, IRS4, RP11-166J22.1, NCAN, PNLIP, AC114755.4, RP5-1108M17.5, DLK1, AHCYP5, RPL36AP6, NEUROG1, ATP4B, PRSS3P1, RPL7P5,
RPS15AP25, RPS23P7, RP11-96L14.8, MT1P3, AC006445.6, AHCYP7, RP11-28P17.3, RP11-810O3.2, CTRB2, LIPF, RP3-406A7.1, RPSAP31, RPS15AP9, RPS7P6, CLPS, NECAP1P1, RP6-29D12.3, AC108039.1, UTS2R, SYCN, NUCLEOLINP2, AIFM3, AC017079.3, CTD-2501O3.2, RP11-92C4.4,
CTRB1, RPL10L, EEF1A1P15, CEL, BIRC8, CLIC6, RP11-109P14.8, RPLP0P11, ALDH7A1P3, RP11-334L9.1, ATP5MC2P1, RP11-107C16.2, RP11-147K6.2, EEF1A1P10, RP11-716A19.3, EEF1A1P27, COL9A1, RP11-313E4.1, PA2G4P1, DPP3P1, RP11-429H5.1, RP11-958J22.2, SAR1AP1, BSX, FLT1P1,
RPL17P51, COL9A3, PSCA, ARL2BPP2, RP11-467N20.7, CTA-714B7.4, RAX, BTF3P9, RP11-286H14.4, KIRREL2, RP13-75G22.1, RP11-204K16.1, CTC-398G3.2, RP11-759L5.2, PAX3, RP5-836E8.1, AHCYP2, RP11-39C10.1, HINT1P2, RPSAP25, CTD-2643K12.1, ASS1P6, RP11-396C23.3, AC234582.1, PDIA2,
WIF1, CCT4P1, MRPL2P1, BTF3L4P3, SLC25A5P8, ZIC1, RP11-355K23B.1, RP11-347C18.1, ZIC4, EEF1B2P2, RP11-343B5.1, SNRPGP8, RP11-629O4.1, PNKDP1, RP11-476I15.6, PPIL1P1, HLA-DRB8, RAB1C, THAP12P6, RPL4P4, RP11-77P16.1, COL8A2, CLDN18, SNRPCP8, RP11-241F15.9,
RPL7AP38, RP11-481K9.4, COPS5P1, PCDHGB6, SHC1P1, AMH, RP11-59O2.1, AC021021.1, PHF2P2, RPS16P9, RPL17P20, HNRNPCP10, RP11-672L10.5, CFL1P4, RAD23BP2, RP11-571E6.1, RP11-388B24.4, EEF1A1P12, BTBD17, AC006026.9, RP11-361A23.3, PLA2G1B, LA16C-3G11.7, FZD8, ZIC2,
API5P1, AC005229.5, CASR, RP11-543B16.2, ATP5F1BP1, MTHFD2P7, IMPDH1P4, COL4A6, SLC22A17, RPS8P3, RP11-753E22.2, HNRNPA3P16, COL9A2, GFAP, GRIK5, RP11-815J4.5, RP11-524L6.2, RP3-426I6.2, MSNP1, VDAC1P10, RP11-451J24.1, RP11-467L13.4, RP11-352B15.5, C1DP2, PABPC1P10,
NACA3P, AC009502.1, RP11-322A17.1, CYCSP42, FXYD6P1, CCNQP3, GNAI2P1, FTH1P5, PES1P2, FOXO6, CLIC1P1, RHBDF1P1, CHCHD3P1, KRT18P43, CLDN19, CTD-2122P11.1, COX5BP1, BARX1, IGLON5, MUC6, BRWD1P1, DPP3P2, RPLP0P6, SDC4P, TFF1,
NFIX, RP11-305L7.5, MTCYBP5, BLOC1S2P1, EIF5P1, NTN1, BPIFB3, CCDC140, ABCF2P1, BMI1P1, PLPPR3, CYCSP48, ATP5PBP7, AC005014.5, RP11-342M1.7, FAF2P1, COL2A1, CTD-2620I22.2, CILP2, AC009263.2, TUBB8P6, CRB2, PCP4, RP11-136G2.1, RP11-615I2.3,
KCNF1, RP4-724P12.1, TRIL, HSPA8P7, CCNQP2, DDX6P1, ENTR1P2, RP11-392C20.1, HMGB1P12, PAICSP2, WASF4P, NPM1P8, SLC5A5, RAP1BP1, COLEC12, FAM8A3P, ATP2B3, TUBB4BP7, PRDM16, PRKAR1AP1, RP11-129H15.4, PARP1P1, LCN9, RHOXF1P3, RP11-96C23.12,
ANXA10, MT1XP1, CUX2, RP11-417L14.1, CTD-2061E19.1, SLC26A9, TRPM3, MTCO1P35, RP11-416L21.2, SBF1P1, ST13P18, RIOK3P1, RP11-350D17.3, RP4-655L22.4, CDK7P1, AC004920.2, SLC4A10, RPL7AP66, ECRG4, FGF23, SSXP10, PRR9, MN1, RPL4P3, LAPTM4BP1

Transcription factor: OTX2 (orthodenticle homeobox 2)
